ciliary neurotrophic factor receptor binding
Homo sapiens, Gene Ontology annotations

Binding to a ciliary neurotrophic factor receptor.

Identifier: GO:0005127
Parent terms: is a cytokine receptor binding
Aspect: molecular function
Evidence codes: IBA biological aspect of ancestor; IDA direct assay; IEA electronic annotation; IPI physical interaction; TAS traceable author statement

Genes annotated directly (6):
- CLCF1 (cardiotrophin like cytokine factor 1): contributes to, IDA PMID:10966616 | enables, IDA PMID:11285233
- CNTF (ciliary neurotrophic factor): enables, TAS PMID:1714745; IEA; IBA
- CRLF1 (cytokine receptor like factor 1): contributes to, IDA PMID:10966616
- IL6ST (interleukin 6 cytokine family signal transducer): enables, IPI with CNTFR PMID:12707266
- LIFR (LIF receptor subunit alpha): enables, IPI with CNTFR PMID:12707266; IBA
- OSMR (oncostatin M receptor): enables, IBA
